GO term: regulation of secretion by cell
Species: Canis lupus familiaris
Database: Gene Ontology annotations
Description: Any process that modulates the frequency, rate or extent of secretion by cell.
Identifier: GO:1903530
Synonyms: regulation of cellular secretion
Parent terms: is a regulation of cellular process; is a regulation of secretion
Regulates: regulates secretion by cell
Child terms with annotated genes: regulation of extracellular matrix constituent secretion (5); regulation of glutamate secretion (1); regulation of serotonin secretion (2); regulation of exocytosis (95); regulation of prostaglandin secretion (2); regulation of hormone secretion (104); regulation of neurotransmitter secretion (40); regulation of catecholamine secretion (11); regulation of protein secretion (106); negative regulation of secretion by cell (55); positive regulation of secretion by cell (105)
Aspect: biological process
Evidence codes: IEA electronic annotation

Genes annotated directly (3):
- PRKN (parkin RBR E3 ubiquitin protein ligase): involved in, IEA
- DRD2 (dopamine receptor D2): involved in, IEA
- RAPGEF4 (Rap guanine nucleotide exchange factor 4): involved in, IEA

Further genes annotated to more specific terms (247):
KCNK9, FFAR2, IRS1, ADTRP, FFAR4, RIMS2, UCN, DRD3, APBB3, GPR151, CRHBP, CCR2, DRD4, RAB11FIP3, PLA2G3, MICAL1, SCG5, SLC4A8, TSG101, FAM3D, MLXIPL, INHBA, HGS, CCL5, GNAQ,
DPH3, SNAPIN, RAB5A, ANXA1, SYT8, DTNBP1, NR1H4, PDPK1, GCG, GHRL, KRT20, ERP29, APOE, DVL1, GDF9, SSTR5, FES, PDE1C, SEPTIN1, LRRK2, SYK, A0A8I3MKX3, FGG, RAC2, CYP19A1,
IL1RAPL1, TGFB3, CADPS2, CD2AP, NMB, NKX3-1, SLC2A2, RAB33B, RIMS3, ISL1, MIF, ALOX5, UCN3, F2RL1, TSPOAP1, RSAD2, SDC1, GCK, ADRA2A, PAX8, CHMP2A, HCRT, RHBDF1, SYT10, FBXL20,
RHBDF2, SPHK2, PPID, SYT13, CBARP, ANKRD1, RIMS1, KLF7, NPVF, PTPN23, DOC2B, SYT4, DOC2A, G6PC2, RAP1A, SNX4, SIRT4, C2CD2L, IL6, SOX4, RAB26, CPLX1, TLR4, TFR2, HTR1A,
SYT6, SLC9B2, RIMS4, POFUT4, SCAMP5, TMED10, CRHR1, STX4, CLOCK, SV2C, NLGN2, A0A8I3NAH0, CRY2, SV2B, SRRM3, CPLX2, CARTPT, PASK, SYT3, MC5R, FGR, GIP, ITGAM, MCU, PRKCG,
INHA, SPI1, ZP3, TNF, RAB9A, CD200, RUFY4, TM7SF3, CCKAR, STXBP4, SYN1, TFAP2B, PIM3, TRPM5, HAP1, PREPL, LAMP1, OPRM1, GOLPH3L, OR51E2, CPLX4, MCTP2, SCT, STAM, ZBED6,
HTR1B, CADPS, RALA, BLK, RPH3AL, HNF4A, STXBP3, FFAR1, RAB3A, SYT7, CHGA, STXBP1, TGFB2, A0A8I3MLP2, LOC106559928, NNAT, TMEM181, C1QTNF3, CACNA1I, INS, RAB37, KCNA2, P3H1, TGFB1, PRKCB,
CD177, GPR158, RPH3A, A0A8I3NAA7, NR1D1, ADCY5, MCTP1, TRH, CSPG5, SIRT6, SOX11, LEP, CPLX3, POMC, BGLAP, NOS2, F2R, LRRC8A, TNFRSF11A, RAB3D, SDC4, KCNJ11, LOC489080, EDN1, INHBB,
CAPN10, SERGEF, FGB, TLR2, KCNB1, IRS2, TPCN2, NLGN1, SNCA, DNAJC1, IL1B, STX1B, DISP1, TNFRSF1B, CRH, ABCC8, ADCY8, PNKD, ATP13A2, HTR2C, A0A8I3Q5I0, CRY1, FBXO45, EXPH5, GRP,
ADORA3, SYT2, FERRY3, CHD7, RIC1, PICK1, IFNG, NOTCH1, GPER1, KISS1R, MTNR1B, CASK, TCF7L2, RFX6, POFUT3, SYT11, SYTL4, VPS4A, GJA1, SRI, RAB27A, LGI3
